Orofaciodigital syndrome 10
Homo sapiens, Enrichr library Rare Diseases AutoRIF Gene Lists

Set type: genes associated with a disease
Resource: https://amp.pharm.mssm.edu/geneshot/

Genes (17):
- BCR (BCR activator of RhoGEF and GTPase)
- CEP290 (centrosomal protein 290)
- CLPS (colipase)
- COIL (coilin)
- CPLANE1 (ciliogenesis and planar polarity effector complex subunit 1)
- DDX59 (DEAD-box helicase 59)
- FRY (FRY microtubule binding protein)
- GAL (galanin and GMAP prepropeptide)
- OFD1 (OFD1 centriole and centriolar satellite protein)
- PAFAH1B1 (platelet activating factor acetylhydrolase 1b regulatory subunit 1)
- RP2 (RP2 activator of ARL3 GTPase)
- RPGR (retinitis pigmentosa GTPase regulator)
- SELL (selectin L)
- STAR (steroidogenic acute regulatory protein)
- TBL1X (transducin beta like 1 X-linked)
- TCOF1 (treacle ribosome biogenesis factor 1)
- TRIO (trio Rho guanine nucleotide exchange factor)
